Organism: Danio rerio
Source: Alliance of Genome Resources curated wild-type expression
Aspect: zebrafish anatomy

Genes expressed here (12):
- bcl2l10 (BCL2 like 10): (Blastula:30%-epiboly, RNA in situ) PMID:16282981
- camsap2a (calmodulin regulated spectrin associated protein family member 2a): (Gastrula:75%-epiboly, RNA in situ) PMID:29229769; (Gastrula:Shield, RNA in situ) PMID:29229769; 2 more
- ccl33.3 (chemokine (C-C motif) ligand 33, duplicate 3): (Gastrula:Bud, RNA in situ) PMID:29760055
- cebpa (CCAAT enhancer binding protein alpha): (Gastrula:Shield, RNA in situ) PMID:20423468
- gata3 (GATA binding protein 3): (Gastrula:Shield, RNA in situ) PMID:20423468
- gata6 (GATA binding protein 6): (Gastrula:Shield, RNA in situ) PMID:20423468
- gpr137 (G protein-coupled receptor 137): (Gastrula:Shield, RNA in situ) PMID:20423468
- hnf1ba (HNF1 homeobox Ba): (Gastrula:Shield, RNA in situ) PMID:20423468
- otop1 (otopetrin 1): (Gastrula:Shield, RNA in situ) PMID:20423468
- slc26a1 (solute carrier family 26 member 1): (Gastrula:Shield, RNA in situ) PMID:20423468; (Blastula:Sphere, RNA in situ) PMID:20423468
- slc40a1 (solute carrier family 40 member 1): (Gastrula:Shield, RNA in situ) PMID:20423468
- znf503 (zinc finger protein 503): (Blastula:Sphere, RNA in situ) PMID:20423468; (Gastrula:Shield, RNA in situ) PMID:20423468

Structure: external yolk syncytial layer
The portion of the YSL that is outside of the blastoderm margin during epiboly.
Identifier: ZFA:0000309
Synonyms: E-YSL
Parent terms: is a anatomical entity; is a portion of tissue; part of yolk syncytial layer
